Organism: Homo sapiens
Source: Harmonizome
Gene-disease associations curated from genetic association studies

COMT (pain, postoperative; shoulder pain; disease cluster belonging to disease group neurological (Genetic Association Database))
EPHX1 (copd severity; disease cluster belonging to disease group other (Genetic Association Database))
IL1B, IL1R1, TNF (thryoiditis, subacute granulomatous; disease cluster belonging to disease group unknown (Genetic Association Database))
MTHFR, SLC6A4 (depressive syndrome; disease cluster belonging to disease group unknown (Genetic Association Database))
CYP1A1, CYP2D6, ESR1, GSTM1, GSTP1, GSTT1 (dysmenorrhea; Pain during menstruation that interferes with daily activities. (Human Phenotype Ontology, HP_0100607))
COL11A2 (ossification of spine; disease cluster belonging to disease group metabolic (Genetic Association Database))
SLC6A4 (behavioral traits; tryptophan depletion sensitivity; disease cluster belonging to disease group psych (Genetic Association Database))
KCNJ11 (hypoglycemia awareness; disease cluster belonging to disease group metabolic (Genetic Association Database))
CYP1A1 (hidradenitis suppurativa; OMIM mapping confirmed by DO. [SN]. (Human Disease Ontology, DOID_2280))
HLA-DQA1, HLA-DQB1, HLA-DRB1 (psychological distress; disease cluster belonging to disease group psych (Genetic Association Database))
APOB, APOE, SHH, SIX3 (holoprosencephaly; A congenital nervous system abnormality characterized by failed or incomplete separation of the forebrain early in gestation; it is accompanied by a spectrum of characteristic craniofacial anomalies. (Human Disease Ontology, DOID_4621))
SCN1A (seizures, febrile; syndrome; disease cluster belonging to disease group neurological (Genetic Association Database))
CYP2C19 (lansoprazole disposition; disease cluster belonging to disease group pharmacogenomic (Genetic Association Database))
ASIP, EXOC2, IRF4, MC1R, TYR (freckles; Disorders of increased melanin pigmentation that develop without preceding inflammatory disease. (Experimental Factor Ontology, EFO_0003963))
DRD4 (social behavior; Behavior directed towards society, or taking place between members of the same species. Occurs predominantly, or only, in individuals that are part of a group. (Gene Ontology, GO_0035176))
GHRL, GHSR, IL10, LEP, LEPR (churg-strauss syndrome; wegener granulomatosis; disease cluster belonging to disease group unknown (Genetic Association Database))
OPRL1 (opiate addiction; disease cluster belonging to disease group chemdependency (Genetic Association Database))
NOS1AP (qt interval prolongation; disease cluster belonging to disease group cardiovascular (Genetic Association Database))
IGF1R (male longevity; disease cluster belonging to disease group aging (Genetic Association Database))
TRL-TAG1-1 (diabetes, maternally inherited; disease cluster belonging to disease group metabolic (Genetic Association Database))
CYP2C19, CYP4F2 (acenocoumarol)
IL10, TNF (trypanosomiasis, african)
ESR1, ESR2 (semen quality; disease cluster belonging to disease group reproduction (Genetic Association Database))
CRP, IFNG (giant cell arteritis; polymyalgia rheumatica; disease cluster belonging to disease group cardiovascular (Genetic Association Database))
ADRB1 (betaxolol hydrochloride efficacy; disease cluster belonging to disease group vision (Genetic Association Database))
BSCL2 (silver syndrome)
SLCO1B1 (pitavastatin pharmacokinetics; disease cluster belonging to disease group pharmacogenomic (Genetic Association Database))
PAPSS2, SPATS2L (exercise (leisure time); disease cluster belonging to disease group other (Genetic Association Database))
ACE, F2, F5, MTHFR (preterm labor; the process of labor and delivery in female animals occurs earlier in gestation than expected (Mammalian Phenotype Ontology, MP_0012009))
ENAH (glomerulonephritis, iga; proteinuria; disease cluster belonging to disease group immune (Genetic Association Database))

Collection: GAD Gene-Disease Associations
